Organism: Homo sapiens
Source: GenCC gene-disease validity submissions

Genes (6):
- USH1C (USH1 protein network component harmonin): definitive (unknown, ClinGen); supportive (autosomal recessive, Orphanet) PMID:20301442
- PCDH15 (protocadherin related 15): supportive (autosomal recessive, Orphanet) PMID:20301442; strong (autosomal recessive, PanelApp Australia) PMID:11138007 PMID:11398101
- USH1G (USH1 protein network component sans): supportive (autosomal recessive, Orphanet) PMID:20301442
- MYO7A (myosin VIIA): definitive (autosomal recessive, ClinGen) PMID:7870172 PMID:8622919; supportive (autosomal recessive, Orphanet) PMID:20301442; strong (autosomal recessive, PanelApp Australia) PMID:9354784 PMID:15121790; definitive (autosomal recessive, Natera)
- ESPN (espin): supportive (autosomal recessive, Orphanet) PMID:29572253
- CDH23 (cadherin related 23): supportive (autosomal recessive, Orphanet) PMID:20301442

Shown not to apply (1):
- CIB2 (calcium and integrin binding family member 2): refuted evidence (autosomal recessive, ClinGen) PMID:23023331 PMID:30174586

Disease: Usher syndrome type 1
Identifier: MONDO:0010168
